Organism: Mus musculus
Source: Enrichr library MGI Mammalian Phenotype 2017
Set type: genes associated with a phenotype

Genes (14):
Angptl4, Cbs, Dcbld2, Lpar4, Notch3, Parva, Pdgfb, Pdgfrb, Ptprj, Runx1, S1pr1, Sox18, Tek, Vegfa

Gene set: MP:0003719 abnormal pericyte morphology
